Hepatocyte, Liver
Mus musculus, CellMarker 2.0

Cell Ontology: CL:0000182
Papers: Hepatocytes deficient in CCAAT/enhancer binding protein alpha (C/EBP alpha) exhibit both hepatocyte and biliary epithelial cell character. Biochemical and biophysical research communications 1998 (PMID 9705820) | Prenatal Exposure to Bisphenol A Disrupts Mouse Fetal Liver Maturation in a Sex-Specific Manner. Journal of cellular biochemistry 2015 (PMID 26146954) | Single-cell spatial reconstruction reveals global division of labour in the mammalian liver. Nature 2017 (PMID 28166538) | YAP, but Not RSPO-LGR4/5, Signaling in Biliary Epithelial Cells Promotes a Ductular Reaction in Response to Liver Injury. Cell stem cell 2019 (PMID 31080135) | Efficacy of primary liver organoid culture from different stages of non-alcoholic steatohepatitis (NASH) mouse model. Biomaterials 2020 (PMID 32044522) | Beta-amyloid deposition around hepatic bile ducts is a novel pathobiological and diagnostic feature of biliary atresia. Journal of hepatology 2020 (PMID 32553668) | Genetic mapping of etiologic brain cell types for obesity. eLife 2020 (PMID 32955435) | Predicting cell-to-cell communication networks using NATMI. Nature communications 2020 (PMID 33024107)
Tissue: Liver
Condition: normal

Marker genes (56):
- TBX11: experiment (PMID 32553668)
- Cyp2f2 (cytochrome P450, family 2, subfamily f, polypeptide 2): experiment (PMID 33531375); single-cell sequencing (PMID 28166538)
- Uox (urate oxidase): experiment (PMID 34900395)
- Atat1 (alpha tubulin acetyltransferase 1): reported as TAT; experiment (PMID 34129887)
- Asgr1 (asialoglycoprotein receptor 1): experiment (PMID 33866021)
- Aldolase B: experiment (PMID 34129887)
- Gnmt (glycine N-methyltransferase): experiment (PMID 33817801)
- Apoc1 (apolipoprotein C-I): experiment (PMID 31080135, 35276271)
- Aft (abnormal feet and tail): experiment (PMID 32553668)
- G6pc1 (glucose-6-phosphatase catalytic subunit 1): experiment (PMID 33866021); single-cell sequencing (PMID 28166538)
- Hamp (hepcidin antimicrobial peptide): experiment (PMID 33531375)
- Hal (histidine ammonia lyase): experiment (PMID 33531375)
- Prom1 (prominin 1): experiment (PMID 32553668)
- Alb (albumin): experiment (PMID 34453962)
- Glul (glutamate-ammonia ligase): reported as GS; experiment (PMID 33531375, 34433966); single-cell sequencing (PMID 28166538)
- Cyp7b1 (cytochrome P450, family 7, subfamily b, polypeptide 1): experiment (PMID 34900395)
- Afp (alpha fetoprotein): experiment (PMID 32044522)
- F3 (coagulation factor III, tissue factor): reported as TF; experiment (PMID 34453962)
- Fgb (fibrinogen beta chain): experiment (PMID 33024107, 33531375)
- Serpina1c (serine (or cysteine) peptidase inhibitor, clade A, member 1C): experiment (PMID 34900395)
- Gc (vitamin D binding protein): experiment (PMID 34900395)
- Cyp3a11 (cytochrome P450, family 3, subfamily a, polypeptide 11): experiment (PMID 33531375)
- Gstm1 (glutathione S-transferase, mu 1): experiment (PMID 31080135)
- Ambp (alpha 1 microglobulin/bikunin precursor): experiment (PMID 33531375)
- Pck1 (phosphoenolpyruvate carboxykinase 1, cytosolic): experiment (PMID 33531375, 33866021, 34253736); single-cell sequencing (PMID 28166538)
- Ass1 (argininosuccinate synthetase 1): experiment (PMID 33531375); single-cell sequencing (PMID 28166538)
- Lgr5 (leucine rich repeat containing G protein coupled receptor 5): experiment (PMID 32553668)
- Fga (fibrinogen alpha chain): experiment (PMID 33024107)
- Ttr (transthyretin): experiment (PMID 34453962)
- Cyp2j6 (cytochrome P450, family 2, subfamily j, polypeptide 6): experiment (PMID 31080135)
- A1AT: experiment (PMID 34453962)
- Cyp3a4/5: experiment (PMID 32044522)
- Agt (angiotensinogen): experiment (PMID 31080135)
- glycogen synthase protein: experiment (PMID 26146954)
- Albumin: experiment (PMID 26146954, 32044522, 34129887)
- Epcam (epithelial cell adhesion molecule): experiment (PMID 32553668)
- Acly (ATP citrate lyase): single-cell sequencing (PMID 28166538)
- HNF4α: experiment (PMID 33632818, 34433966)
- Mup3 (major urinary protein 3): experiment (PMID 33866021); single-cell sequencing (PMID 28166538)
- Cyp27a1 (cytochrome P450, family 27, subfamily a, polypeptide 1): experiment (PMID 34253736)
- CYP3A4: experiment (PMID 34129887)
- Ppara (peroxisome proliferator activated receptor alpha): experiment (PMID 34253736)
- Mup20 (major urinary protein 20): experiment (PMID 35276271)
- Cyp2e1 (cytochrome P450, family 2, subfamily e, polypeptide 1): single-cell sequencing (PMID 28166538)
- Hnf4a (hepatic nuclear factor 4, alpha): experiment (PMID 33866021)
- Asl (argininosuccinate lyase): single-cell sequencing (PMID 28166538)
- alpha-fetoprotein: experiment (PMID 26146954)
- Gsta4 (glutathione S-transferase, alpha 4): experiment (PMID 31080135)
- Apoa2 (apolipoprotein A-II): review (PMID 32955435)
- Prox1 (prospero homeobox 1): experiment (PMID 34433966)
- Apoh (apolipoprotein H): experiment (PMID 33531375)
- Arg1 (arginase, liver): experiment (PMID 33214549)
- Apoe (apolipoprotein E): experiment (PMID 31080135)
- Saa1 (serum amyloid A 1): experiment (PMID 35276271)
- Fgg (fibrinogen gamma chain): experiment (PMID 33024107)
- Apoa1 (apolipoprotein A-I): experiment (PMID 33866021); single-cell sequencing (PMID 28166538)
